Organism: Xenopus tropicalis
Source: Gene Ontology annotations
Aspect: biological process
Evidence codes: IBA biological aspect of ancestor; IEA electronic annotation

Genes annotated directly (3):
- gucy1a2 (guanylate cyclase 1, soluble, alpha 2): acts upstream of or within, IEA
- gucy1b2 (guanylate cyclase 1, soluble, beta 2): acts upstream of or within, IEA
- gucy2dl (retinal guanylyl cyclase 2 like): acts upstream of or within, IEA

Genes annotated directly: acts upstream of or within, IEA | involved in, IBA (7):
gucy2d gucy1a1 LOC100496629 LOC101732477 gucy1b1 gucy2f LOC101732945

Genes annotated directly: involved in, IBA (7):
gucy2c gucy2g LOC100489435 nppb nppc npr1 npr2

GO term: cGMP biosynthetic process
The chemical reactions and pathways resulting in the formation of cyclic GMP, guanosine 3',5'-phosphate.
Identifier: GO:0006182
Synonyms: cGMP anabolism; cGMP biosynthesis; cGMP formation; cGMP synthesis
Parent terms: is a purine ribonucleotide biosynthetic process; is a cyclic nucleotide biosynthetic process; is a cGMP metabolic process
